# peptide crotonyltransferase activity (GO:0140064)

Organism: Homo sapiens
Source: miEAA, GO Annotations indirect mature

microRNAs (1):
hsa-miR-766-3p
